AP-2 adaptor complex
Homo sapiens, Gene Ontology annotations

A heterotetrameric AP-type membrane coat adaptor complex that consists of alpha, beta2, mu2 and sigma2 subunits, and links clathrin to the membrane surface of a vesicle, and the cargo receptors during receptor/clathrin mediated endocytosis. Vesicles with AP-2-containing coats are normally found primarily near the plasma membrane, on endocytic vesicles. In at least humans, the AP-2 complex can be heterogeneric due to the existence of multiple subunit isoforms encoded by different alpha genes (alphaA and alphaC).

Identifier: GO:0030122
Synonyms: HA2; HA2 clathrin adaptor
Parent terms: is a clathrin adaptor complex; is a plasma membrane protein complex; part of clathrin coat of endocytic vesicle; part of clathrin coat of coated pit
Aspect: cellular component
Evidence codes: IBA biological aspect of ancestor; IDA direct assay; IEA electronic annotation; IMP mutant phenotype; ISS sequence or structural similarity; NAS non-traceable author statement; TAS traceable author statement

Genes annotated directly (12):
- AP2A1 (adaptor related protein complex 2 subunit alpha 1): part of, NAS PMID:12036598; NAS PMID:12086608; TAS PMID:12121421; IDA PMID:23676497; 2 more
- SGIP1 (SH3GL interacting endocytic adaptor 1): part of, ISS
- AP2M1 (adaptor related protein complex 2 subunit mu 1): part of, NAS PMID:12086608; TAS PMID:12121421; IDA PMID:23676497; IBA; 1 more
- BTBD8 (BTB domain containing 8): colocalizes with, IEA
- TBC1D5 (TBC1 domain family member 5): colocalizes with, IDA PMID:24603492
- SLC18A3 (solute carrier family 18 member A3): part of, IBA
- AP2A2 (adaptor related protein complex 2 subunit alpha 2): part of, NAS PMID:12086608; TAS PMID:12121421; IDA PMID:23676497; IEA; 1 more
- AP2B1 (adaptor related protein complex 2 subunit beta 1): part of, IMP PMID:12086608; NAS PMID:12086608; TAS PMID:12121421; IDA PMID:23676497; 2 more
- AP2S1 (adaptor related protein complex 2 subunit sigma 1): part of, TAS PMID:10753805; NAS PMID:12086608; TAS PMID:12121421; IEA
- EPS15 (epidermal growth factor receptor pathway substrate 15): part of, IEA
- STON1 (stonin 1): part of, IBA
- STON2 (stonin 2): part of, IBA
